Organism: Macaca mulatta
Source: Gene Ontology annotations
Aspect: biological process
Evidence codes: IEA electronic annotation

Genes annotated directly (2):
- P4HB (prolyl 4-hydroxylase subunit beta): involved in, IEA
- UBQLN1 (ubiquilin 1): involved in, IEA

Further genes annotated to more specific terms (27):
PARK7, NONO, MAPK7, SOD1, NOL3, NFE2L2, SOD2, PINK1, HSPB1, HIF1A, ATF4, CTNNB1, VNN1, MCL1, FBXW7, IL10, TREM2, WNT1, RACK1, BAG5, SIRT1, SFPQ, PYCR1, AKT1, PRKN,
NME5, PPIA

GO term: regulation of oxidative stress-induced intrinsic apoptotic signaling pathway
Any process that modulates the frequency, rate or extent of an oxidative stress-induced intrinsic apoptotic signaling pathway.
Identifier: GO:1902175
Synonyms: regulation of intrinsic apoptotic signaling pathway in response to oxidative stress
Parent terms: is a regulation of intrinsic apoptotic signaling pathway
Regulates: regulates intrinsic apoptotic signaling pathway in response to oxidative stress
Child terms with annotated genes: negative regulation of oxidative stress-induced intrinsic apoptotic signaling pathway (21); positive regulation of oxidative stress-induced intrinsic apoptotic signaling pathway (5); regulation of oxidative stress-induced neuron intrinsic apoptotic signaling pathway (14); regulation of intrinsic apoptotic signaling pathway in response to hydrogen peroxide (4)
